Organism: Rattus norvegicus
Source: miEAA, GO Annotations indirect mature

microRNAs (3):
rno-miR-30b-5p, rno-miR-21-5p, rno-miR-141-3p

microRNA set: positive regulation of dendrite development (GO:1900006)
